Organism: Mus musculus
Source: DoRothEA, low-confidence levels D and E
Confidence scale: A (highest, curated) to E (lowest, predicted from motifs or co-expression)

Confidence E, negative mode of regulation (916):
1700016H13Rik, 2610028H24Rik, 2700049A03Rik, 4921539E11Rik, 4930579F01Rik, A4galt, Aasdhppt, Abca9, Abcb5, Abcd3, Abcg1, Abhd18, Abi2, Abi3bp, Abl1, Abl2, Acadm, Acbd5, Ackr1, Ackr3, Acox1, Actg2, Actn1, Adam8, Adamts4,
Adamts9, Adat2, Adgrl2, Adi1, Adm, Aebp1, Aen, Aff1, Agbl2, Aggf1, Agps, Aifm1, Akap3, Alg1, Amacr, Angel2, Ank, Ank3, Ankar, Ankef1, Ankmy2, Ankrd10, Ankrd53, Aopep, Apbb1,
Api5, Apool, Arfgef1, Arhgap11a, Arhgef10l, Arhgef2, Arhgef28, Arid5b, Arl6ip5, Armcx4, Arv1, Asb11, Ascl3, Atf3, Atf4, Atosa, Atp11b, Atp8a2, Atpaf1, Atxn3, Axdnd1, B3gnt6, Bace2, Basp1, Batf3,
Bbs9, Bcan, Bcap29, Bcar1, Bcl2l10, Bcl3, Bdh1, Bltp3a, Bltp3b, Bnip2, Bpnt1, Brcc3, Btg1, Btg3, Btrc, Bzw2, C1s1, C1s2, C8a, Cadm1, Cadps2, Calca, Capn12, Capn3, Card19,
Casp2, Casp6, Cbarp, Ccdc39, Ccdc71l, Ccdc9, Ccl2, Ccn1, Ccnh, Ccnl1, Cd200, Cd207, Cd44, Cd53, Cd7, Cdc37, Cdc42ep1, Cdc42ep5, Cdip1, Cdk17, Cdk2, Cdkn1a, Cdr2, Cebpb, Cebpd,
Cemip2, Cenpw, Cep170, Cep350, Cep78, Cers5, Cert1, Cfi, Ch25h, Chd1, Chic2, Chrdl1, Chsy1, Cic, Cimap1b, Ckap2, Clasp2, Clcf1, Clcn3, Cldn34a, Cldn34b1, Cldn34b2, Cldn34b3, Cldn34b4, Cldn34c1,
Cldn34c2, Cldn34c4, Cldn34d, Cldn5, Cldnd1, Clec12a, Clec16a, Clec1a, Cmtm3, Cnksr3, Cnn3, Cntn2, Cntn3, Cntnap4, Col19a1, Col28a1, Col9a2, Commd6, Coro2b, Cpeb1, Cpne3, Cpt2, Cpxcr1, Crb1, Creb5,
Crem, Crip1, Cry1, Csf1, Csf3, Csmd3, Csn1s1, Csnk1e, Csnk1g2, Csrnp1, Cstf1, Cstf2t, Ctsk, Cux1, Cux2, Cwc27, Cx3cl1, Cyp2u1, Cyp7a1, Cystm1, Dact1, Dapk3, Dbndd2, Dbt, Dcaf4,
Dclk2, Dctn5, Dcun1d3, Ddah2, Ddb1, Ddx42, Decr1, Defb15, Defb22, Defb34, Dennd5a, Depp1, Dgkd, Dhrs9, Dicer1, Dipk1a, Dis3l, Dlat, Dlc1, Dld, Dlgap4, Dmd, Dmrta1, Dnajb13, Dnajb4,
Dnajc16, Dnajc28, Dnajc6, Dnpep, Dock9, Dpy19l4, Dpy30, Dusp12, Dusp5, Dusp8, Dynlt5, Dyrk4, Echdc1, Efcab5, Egr3, Ehhadh, Eif2ak4, Elac1, Ell, Emd, Eno2, Entrep1, Epb41l3, Eps8, Epyc,
Erc1, Ercc8, Erf, Ergic3, Esr2, Ets2, Etv6, Evl, Ewsr1, F13b, Fads3, Fahd1, Faim, Faiml, Fam131a, Fam133b, Fam135a, Fancf, Fas, Fbxl3, Fbxw10, Fes, Fgf7, Fhl2, Fhod3,
Filip1l, Fis1, Fitm2, Flot1, Flt1, Fmnl1, Fmo2, Folh1, Fosl1, Fosl2, Frmd6, Fstl3, Fuca2, Gabpa, Gabrb3, Gadd45a, Gadd45b, Galnt11, Gask1b, Gbp2, Gbp2b, Gch1, Gcnt1, Gdf15, Gdi1,
Gem, Get4, Gfpt2, Ggt1, Gja10, Gle1, Glis2, Gnl1, Gnptab, Golph3l, Gpcpd1, Gphr, Gpr22, Gpr3, Gpr34, Gpr4, Gpr88, Gprc5a, Gpsm1, Gramd1a, Gramd1c, Grpr, Gsdmd, Gstm7, Gtpbp1,
Gucy1b1, Guk1, Gypc, Gzma, H2-Q5, H2-T13, Habp4, Hacd3, Hapln3, Harbi1, Hba-x, Hcfc1r1, Hcn1, Hdac7, Hdac9, Heatr5a, Hfm1, Hgfac, Hic1, Hivep2, Hlx, Hmgxb3, Hnrnph1, Homez, Hpx,
Hsf1, Hyal5, Iars2, Icam1, Idh1, Ier3, Ier5l, Ifi208, Ifi213, Ifi214, Ifitm1, Ifitm2, Ifitm3, Ifitm6, Ifitm7, Ifna1, Ifna11, Ifna12, Ifna13, Ifna14, Ifna15, Ifna16, Ifna2, Ifna4, Ifna5,
Ifna6, Ifna7, Ifna9, Ifnab, Ifrd1, Ift43, Ift70a1, Ift70a2, Ift70b, Il12a, Il15ra, Il1r2, Il4ra, Il6, Inafm1, Inpp1, Inpp5d, Ints8, Ipo5, Iqschfp, Irf1, Isg20, Itga5, Itgam, Itih5,
Itpkc, Itprip, Jak3, Jmjd6, Junb, Jund, Kank1, Kazn, Kbtbd6, Kbtbd7, Kcnv2, Kdm2a, Kdm6b, Kdm7a, Kif21a, Klf2, Klhdc10, Klhl24, Klrd1, Kmt2a, Knstrn, Lancl2, Larp6, Lcat, Lcp1,
Lelp1, Lif, Litaf, Lmbr1, Lmbr1l, Lmbrd2, Lmcd1, Lpar4, Lpcat2, Lrp2bp, Lrrc32, Ltbp3, Ltbp4, Ltv1, Lvrn, Lyzl1, Lzts2, Mad2l2, Maff, Mafk, Mageb1, Mageb2, Mageb3, Manea, Map3k14,
Map3k8, Map4k4, Mapda, Mapkapk2, Marchf7, Marchf8, Mas1, Mcam, Mccc2, Mcrip1, Mctp1, Mcts1, Mcub, Med12, Med18, Med24, Meioc, Memo1, Mesd, Metap1d, Metrnl, Mical2, Mid1, Midn, Miga1,
Minar1, Mindy3, Mlec, Mlf1, Mlkl, Mlx, Mmaa, Mpzl2, Mrm2, Mroh1, Mrpl35, Mrs2, Mrtfa, Msn, Mtch1, Mtfr2, Mthfd1, Mtif2, Mtres1, Mtrf1, Muc20, Mus81, Myc, Myef2, Myo5c,
Napg, Narf, Ncoa4, Ncoa7, Ncor1, Ndel1, Ndufa12, Ndufb7, Ndufs1, Nectin2, Nectin4, Nedd9, Nfatc1, Nfil3, Nfkb2, Nif3l1, Nisch, Nmnat1, Nnmt, Nnt, Nod1, Nop53, Npas3, Npat, Nr1h2,
Nr4a3, Nsd1, Nsdhl, Nsmf, Nt5c1b, Numbl, Nup37, Nup98, Nxn, Nxt1, Obsl1, Ogfr, Ogn, Or2a12, Or2j3, Or4p4, Or51l1, Or5a1, Or5l13, Or5l14, Or5m10, Or5m10b, Or6n1, Or8b12, Or8b12b,
Or8b12c, Or8h10, Or8h7, Or8h8, Or8h9, Osbpl1a, Osm, Osmr, Oxtr, Pakap, Pank1, Pard3, Pars2, Pbrm1, Pccb, Pcdha3, Pcdha6, Pcdhga9, Pcdhgb5, Pcmtd1, Pde4b, Pde4d, Pdgfa, Pdik1l, Pdlim1,
Pdlim3, Pdlim4, Pdlim7, Pdzd4, Peli1, Pelo, Pex11a, Pex11b, Pex3, Pfdn4, Pfkfb3, Phf1, Phkb, Phkg2, Phldb2, Pign, Pigv, Pim1, Pip4p2, Pitpnm2, Pkig, Pla2g4a, Pla2g5, Pla2g7, Plac8l1,
Plaur, Plekhg2, Plekho1, Plekho2, Plk3, Plscr1, Plscr1l1, Plscr2, Pml, Pnpo, Pnrc1, Poc5, Pofut2, Polk, Polr2f, Polr3b, Postn, Pou2af1, Pou6f1, Ppard, Ppm1j, Ppp1r12a, Ppp1r12c, Ppp1r15a, Ppp1r17,
Ppp1r18, Ppp3cb, Ppwd1, Prkag1, Prkci, Prpsap2, Prr32, Prrx2, Psme4, Ptger4, Ptgir, Ptgs2, Ptk7, Ptp4a3, Ptpn4, Pxdc1, Pxmp4, Pxn, Qng1, R3hdm4, Rab11fip1, Rab11fip4, Rab33a, Rab3il1, Rad21l,
Rai1, Ralgds, Ramp1, Rap1b, Rap1gap, Rara, Rarres2, Rasa3, Rassf1, Rbfox2, Rcan1, Rdx, Reep2, Rela, Relb, Relt, Retsat, Rfx2, Rgr, Rgs12, Rgs16, Rgs20, Rgs3, Rgs7bp, Rhbdf2,
Rhbdl2, Rhoc, Rhoq, Rims2, Rin3, Ripk2, Ripor1, Rlf, Rlim, Rnd1, Rnd3, Rnf122, Rnls, Rpl14, Rprd2, Rrh, Rsph3a, Rsph3b, Rtca, Rttn, Runx3, Samd4, Samd4b, Sap30l, Sat1,
Sbno2, Scaper, Schip1, Scn7a, Sdhc, Sectm1a, Sectm1b, Sema3e, Sema4c, Sema6b, Serpinb12, Serpinb9, Serpinb9b, Serpinb9c, Serpinb9d, Serpinb9e, Serpinb9f, Serpinb9g, Serpinb9h, Serpine1, Serpini2, Sertad1, Sh2b2, Sh2d2a, Shisa5,
Sis, Slc11a1, Slc12a1, Slc12a4, Slc16a10, Slc16a3, Slc20a1, Slc22a6, Slc25a25, Slc25a28, Slc30a8, Slc39a11, Slc39a13, Slc39a8, Slc39a9, Slc41a1, Slc43a3, Slc4a7, Slc67a2, Slc6a13, Slc6a16, Slco1b2, Slf1, Slfn8, Slfn9,
Smarca1, Smchd1, Smim10l1, Smtn, Snai1, Socs2, Socs3, Sos1, Sox17, Sox6, Sox7, Spag17, Spag4, Spag9, Spam1, Spata2l, Spata45, Spats1, Sphk1, Sphk2, Spindoc, Spmip6, Spocd1, Spry1, Srek1ip1,
Srf, Srgap2, Srgn, Ssbp4, Ssh1, St6gal2, St6galnac6, St7, Stam, Stc1, Stc2, Steap2, Sting1, Stk38l, Stmn3, Stx11, Stx1b, Stx5a, Suclg1, Synj2, Syt9, Sytl4, Taco1, Tafa1, Tagln2,
Tamalin, Tap1, Tas2r120, Tas2r130, Tas2r136, Tbc1d2b, Tbc1d30, Tbc1d31, Tcf7l2, Tcim, Tcirg1, Tdrd1, Tead2, Tead3, Tgfb1i1, Tgfb3, Tgif1, Tgif2, Thbs1, Thsd7a, Ticam1, Tigd2, Tle3, Tlk1, Tm4sf1,
Tm7sf3, Tmc4, Tmco1, Tmem164, Tmem176a, Tmem184b, Tmem254, Tmem59, Tmem62, Tmem70, Tnfaip1, Tnfaip3, Tnfrsf12a, Tnfrsf1b, Tnfsf9, Tpm4, Trabd, Traf3ip3, Traf5, Trem1, Trim46, Trim47, Trim50, Trip10, Trmt11,
Trmt44, Trpm3, Trub1, Trub2, Tsc22d2, Tsga10, Tspan33, Tst, Ttpa, Tubgcp4, Ube2e1, Ubr3, Uchl5, Ugcg, Uggt1, Ulk4, Umps, Ung, Upp1, Uqcrc2, Usp11, Usp36, Usp40, Vangl1, Vcam1,
Vcan, Vgll4, Vim, Vmp1, Vnn3, Vps33a, Vps36, Wdfy3, Wdr12, Wee1, Wee2, Wfs1, Wtip, Wwtr1, Ybx3, Yipf5, Ypel4, Zan, Zbed3, Zbtb10, Zbtb17, Zbtb21, Zbtb3, Zbtb8a, Zc3h12a,
Zdhhc3, Zfp213, Zfp266, Zfp287, Zfp3, Zfp36, Zfp36l2, Zfp385b, Zfp64, Zfp827, Zfy1, Zfy2, Zkscan14, Zmym2, Zranb1, Zyx

Transcription factor: Arid5a (AT-rich interaction domain 5A)
